familial hyperinsulinemic hypoglycemia 1
Drosophila melanogaster, Alliance of Genome Resources disease annotations

A hyperinsulinemic hypoglycemia characterized by autosomal recessive inheritance of hyperinsulinemic hypoglycemia that is resistant to diazoxide treatment that has material basis in mutation in the ABCC8 gene on chromosome 11p15.

Identifier: DOID:0070219
Synonyms: CONGENITAL ISOLATED HYPERINSULINISM; HHF1; HYPERINSULINEMIC HYPOGLYCEMIA DUE TO FOCAL ADENOMATOUS HYPERPLASIA; HYPERINSULINISM, CONGENITAL; HYPERINSULINISM, FAMILIAL, WITH PANCREATIC NESIDIOBLASTOSIS
Parent terms: is a autosomal dominant disease; is a autosomal recessive disease; is a hyperinsulinemic hypoglycemia
Evidence codes: IEA electronic annotation

Associated genes (1):
- Sur (Sulfonylurea receptor): implicated via orthology, IEA based on ABCC8 (Hsa), Abcc8 (Mmu)
